absent ventral pancreatic bud
Xenopus laevis, Xenbase phenotype annotations

Absence of ventral pancreatic bud.

Identifier: XPO:0103320
Synonyms: missing ventral pancreatic bud

Genes whose perturbation gives this phenotype (6):
- bmp2.S (bone morphogenetic protein 2 S homeolog): morpholino injection PMID:22863744
- ctnnb1.L (catenin beta 1 L homeolog): mRNA injection PMID:17507400
- bmp2.L (bone morphogenetic protein 2 L homeolog): morpholino injection PMID:22863744
- hhex.L (hematopoietically expressed homeobox L homeolog): morpholino injection PMID:17507400
- hhex.S (hematopoietically expressed homeobox S homeolog): morpholino injection PMID:17507400
- ctnnb1.S (catenin beta 1 S homeolog): mRNA injection PMID:17507400
